Gamstorp-Wohlfart syndrome
Homo sapiens, DISEASES (Jensen lab), knowledge channel; confidence from 1 to 5

A syndrome characterized by progressive weakness and atrophy of muscles in feet, legs and hands. In some patients the syndrome also causes decreased sensitivity to touch, heat or cold, particularly in the lower arms or legs.

Identifier: DOID:0050526
Synonyms: acquired neuromyotonia; AUTOSOMAL RECESSIVE AXONAL NEUROPATHY WITH NEUROMYOTONIA; autosomal recessive neuromyotonia and axonal neuropathy; continuous muscle activity syndrome; Continuous Myokymia; continuous myokymias
Parent terms: is a muscular disease; is a syndrome

Genes annotated directly (1):
- HINT1 (histidine triad nucleotide binding protein 1): confidence 5, MedlinePlus
